Organism: Homo sapiens
Source: ChEA3 tissue library, prostate
Content: genes co-expressed with the factor in samples of this tissue

Co-expressed genes (300):
ADRM1, ZNF628, ST6GALNAC4, PKMYT1, YTHDF1, SF3A2, JUP, SLC10A3, DIAPH1, ACTR5, SACK1H, SLC35A4, SF3B4, PIGU, PRICKLE3, RUVBL2, UTP4, PTBP1, SH3GL1, REEP4, ACD, PRMT5, ATP6V0C, NOB1, PSMG1,
PLK1, NECTIN1, AAR2, NKRF, PDCD2L, ZNF408, RBM42, ZNF777, KLF16, BYSL, SRP68, NOC4L, ALG3, BRME1, TUBB4B, TBL3, IPO4, MRPS2, PELP1, MCU, COX10, ZNF668, SRM, GIT1, HSPBP1,
TUBG1, TRIM28, CLUH, H2AX, GMEB2, VDR, RAE1, PEDS1-UBE2V1, HMCES, MYBL2, MRPL4, CCNK, CDC20, PPM1G, ZMYND19, REXO4, PSME3, FANCE, NR2F6, PA2G4, GRK6, CDR2L, NRM, CSTF2, PPDPF,
ZBTB9, RPUSD1, CHERP, NUP188, RRS1, CCDC86, KCTD5, CTNNBL1, TWNK, MCM6, CCDC124, MRPS34, RARG, AATF, NOP2, NSDHL, ADAT3, EIF5A, HNRNPM, WRAP53, CPSF3, FBL, ADM5, ERG28, MRPL12,
UBL7, NELFCD, EIF4H, MRPL38, TFDP1, CDC25B, TOMM34, RTN4R, YJU2, TRAF7, DOHH, EMC8, PSMD3, ERAL1, NHERF1, PRELID1, SIGMAR1, EIF6, AKT1S1, WDR5, DYNC2I2, MYBBP1A, TPX2, CCNE1, HNRNPAB,
MTA2, USP39, SIRT6, DNAAF5, MYPOP, TRAP1, ZDHHC12, SLX9, PDAP1, EMC6, TOMM40, SAMD1, CFAP298, DAXX, GTF3C5, RNF126, KARS1, TOR2A, TMEM185B, DCPS, DCAF15, COASY, ZNF319, ZCCHC3, DCTPP1,
PINX1, TENT5B, BCL2L12, TUBB, KHSRP, VPS25, TICAM1, KPNA2, LHX6, PPP5C, PRR14, GPKOW, GATAD2A, ENTR1, PPP4C, BCL7B, TAF6, MAP1S, ACOT7, POM121B, TBCC, DDX28, NAT14, RNF26, ALYREF,
SNRPA, UPK2, JAG2, BORCS8-MEF2B, PI4K2A, RMI2, CHAF1A, PKP3, GAR1, E2F8, DDA1, TACO1, TEDC2, GPRIN1, AURKB, TSSK6, HROB, RPP25, MBOAT7, ADISSP, THAP4, SNRPB, FARSA, PSMC4, CDT1,
ZNF768, SNAPC2, MCMBP, BZW2, SAC3D1, SGTA, TCF3, PTGES2, TACC3, CLPP, KDM4D, NAPRT, TMEM203, STIP1, TMEM250, POP7, FAM50A, BSG, ZNF787, MTSS2, NCLN, GEMIN5, DBN1, ZNF598, AURKA,
MEPCE, C6orf136, CLTB, ELAC2, ADAM15, SENP3, PRR7, MOSPD3, INCENP, PPAN-P2RY11, NOP16, CDCA7, ATIC, DHX33, MRM2, SART1, BORA, WNT7B, AFG2B, GNAS, ARHGDIA, CYSRT1, MCRS1, MED24, VDAC2,
APEX1, USB1, SLC25A5, CSTF1, PFN1, JPT1, LASP1, CENPB, PSMF1, MRPL43, HMBS, CAPNS1, SAE1, VAPB, SUPT16H, UBE2C, AC112497.1, NHP2, RAD23A, NT5DC2, CTB-102L5.4, MELK, SNAI1, MROH6, EXOSC5,
STOML2, HNRNPUL2-BSCL2, TCOF1, YARS2, ZDHHC16, LSM12, PFDN1, DBNDD1, RNPEP, CTU2, WDR18, OR3A2, SLC27A4, PAFAH1B3, DDX41, ETV2, SAPCD2, TTI1, SARS2, HPS6, MED27, TMUB1, VARS1, SPATC1L, DDX56

Transcription factor: ZNF296 (zinc finger protein 296)
